TGIF1 (TGFB induced factor homeobox 1)
Homo sapiens, ChEA3 tissue library, osteoblast

Content: genes co-expressed with the factor in samples of this tissue

Co-expressed genes (300):
CTSL, SQSTM1, DUSP6, ETV1, NR1H2, KLHL21, PLIN2, PHLDA3, RETREG2, SLC2A3, GSR, PCGF1, HK2, PHLDA1, AKR1C1, HLA-DPB1, ZBTB7B, ERN1, SLC35E4, GDNF, RNF149, PPP1R15A, WDR81, ORAI3, FYN,
CCDC68, PDPN, TPBG, C3orf18, CACNA1G, TOM1, CREG1, CLCN7, HPS3, DDIT4, ITPR3, TPST1, CLK1, DPP7, FGFR1, ABCC3, RASD1, HMOX1, SLC49A3, ACKR3, NR1D1, KEAP1, HLA-E, PPL, UPP1,
TRIM25, SMCR8, ADCK2, LRIG1, SOX5, THEMIS2, GNPTG, KLHL26, NR0B1, NBR2, TMBIM1, BMP2, HLA-DPA1, VEGFA, SLC66A1, PTGES, DVL1, PDXK, UBC, TSKU, CTSS, TMEM95, SLC35H1, P2RY11, GSAP,
RP11-834C11.12, HEXB, STX1A, PLEKHM2, RPL7P53, RP11-92C4.4, PITPNC1, STEAP1, RND3, ADAMTS16, WASH2P, TNFRSF1B, PTGS2, BEST1, RNF144A, LBP, GEM, SRXN1, RORA, MMP14, TBC1D2, CARS2, USF2, UBXN6, AMDHD2,
PDE4B, PPP1R37, EGLN3, NPC1, OGFOD2, SPRY2, SEMA4C, CHST2, TSNARE1, FZD8, CNIH3, RNF24, RPL21P13, CD68, AIM2, HSPA1B, HLX, RP11-160C18.4, EVC2, SVIL, UNKL, C14orf132, HAGHL, RPS3AP15, APH1B,
UAP1L1, LL0YNC03-29C1.1, P4HA3, SLC25A37, OSGIN1, FOXQ1, RP11-349G13.2, ARC, ZNF446, RP1-241P17.4, PRL, RPL7L1P12, CABIN1, NAMPT, HSPA9, SLC39A14, CLIP2, GALNS, GAS7, IL17RC, KRT8P23, PPP1R3E, STEAP3, PIP4P1, DNM1P33,
MAMDC4, SERPINE2, IQCJ, OPN1MW2, WASH3P, AC055876.1, MAPK13, HLA-J, GJA8, NDUFAF4P2, CPEB1, ARAP1, AC002075.3, SLC6A6, LGALS8, OSBPL3, BHLHE40, COL10A1, KIAA2013, RGS17, MAFG, ADORA2BP1, ZBTB17, CUL7, HLA-C,
TRIB1, LPL, C2, RP11-410C4.1, SLC12A7, SEMA4B, TYMP, SLC26A9, RP1-200G19.1, CYMP, FLCN, ATP2A3, PNRC1, CCN5, AC009313.2, SMOX, TMEM79, SYT4, CTC-260E6.2, SAMD4B, MTRNR2L4, SLC16A6, CA12, PPP1R16A, IRX3,
SH3TC1, AC017104.4, POLM, CNNM4, AP5Z1, MROH1, INF2, TNFAIP3, BANP, HOXA6, CTDP1, CETP, FAM124A, BRD2, DUTP5, DNAJB2, TMEM63B, MFSD12, NT5E, CXCL8, SNX33, BTG1, ICAM2, SOCS3, ZFYVE1,
TSPAN4, CTD-2287O16.1, NIBAN2, NPAS2, GRINA, RFX8, CES2, FBXW5, A4GALT, TCN2, TEX264, AC016831.5, AK4P6, OR4P1P, RP11-1094M14.1, RP11-266I3.8, RP11-3J11.1, RP11-497J7.1, RP11-640A1.4, RPL39P33, HSPA6, FTL, FLVCR2, TAMALIN, RAB27B,
ISLR2, BRIX1P1, KRTAP4-2, PSKH2, RP11-21G20.4, CCL20, ZNF282, HSPA7, CLK3, ZCCHC2, ICOSLG, RHBDD3, KRTAP9-12P, RP11-440K22.1, ZSWIM5, RPSAP52, MAX, ZBTB7A, FGFR3P1, TMEM115, RP11-561N12.5, STAT6, RP11-371A22.1, ENOSF1, PRR29,
IRS1, TNFRSF10B, CD63, C1QL2, RGS2, ZSWIM8, IBSP, NRP1, MCOLN3, SCPEP1, CHRNA9, DGLUCY, ARHGAP27, TIMP1, LORICRIN, CPSF4, SLC38A5, EIF4EP2, SPON1, RP1-49C23.1, GSDME, NF1P4, IL1RN, CTD-2515C13.1, GGTLC1
